microRNA set: PHB2
Species: Homo sapiens
Database: miEAA, NPInter precursor

microRNAs (5):
hsa-mir-107, hsa-mir-150, hsa-mir-24-1, hsa-mir-29c, hsa-mir-6838
